Organism: Homo sapiens
Source: miEAA, miRPathDB GO Biological process mature

microRNAs (2):
hsa-miR-26a-5p hsa-miR-365a-3p

microRNA set: negative regulation of interleukin-1-mediated signaling pathway
